Organism: Sus scrofa
Source: Gene Ontology annotations
Aspect: molecular function
Evidence codes: IBA biological aspect of ancestor; IEA electronic annotation

Genes annotated directly (1):
- LOC100524773: enables, IBA

Genes annotated directly: enables, IEA (8):
ABHD2, AMHR2, MLNR, MTNR1A, NPR1, NPR2, NPR3, RXFP1

Further genes annotated to more specific terms (51):
A0A8W4FK06 ADIPOR1 ADRA2A ADRA2C ADRB3 ALDH1A3 AR ATP1A1 C2CD2L CALCR CALCRL CCKAR CDH13 CMKLR1 CMKLR2 CRHBP CRHR1 CRYM CTSH DRD4 EDNRB EGFR GALR1 GALR2 GALR3
GHR GHRHR GIPR GPER1 IL23R INHBA LEPR LHCGR LOC100620339 MC3R NR3C1 PDE3A PIK3R1 PRLR PTH1R RAMP1 RAMP2 RNLS SCTR SHC1 SLC39A9 SLC40A1 SULT2B1 THRA TTR
VIPR1

GO term: hormone binding
Binding to an hormone, a naturally occurring substance secreted by specialized cells that affect the metabolism or behavior of cells possessing functional receptors for the hormone. Hormones may be produced by the same, or different, cell as express the receptor.
Identifier: GO:0042562
Parent terms: is a binding
Child terms with annotated genes: androgen binding (2); peptide hormone binding (32); choriogonadotropin hormone binding (1); epidermal growth factor binding (2); epinephrine binding (5); adiponectin binding (2); thyroid hormone binding (5); estrogen binding (1); steroid hormone binding (4)
